positive regulation of cAMP/PKA signal transduction
Candida albicans SC5314, Gene Ontology annotations

Any process that activates or increases the frequency, rate or extent of cAMP/PKA signal transduction.

Identifier: GO:0141163
Synonyms: positive regulation of cAMP/PKA signaling
Parent terms: is a regulation of cAMP/PKA signal transduction; is a positive regulation of intracellular signal transduction
Regulates: positively regulates cAMP/PKA signal transduction
Aspect: biological process
Evidence codes: IGI genetic interaction; IMP mutant phenotype; IPI physical interaction

Genes annotated directly (1):
- SRV2 (adenylate cyclase-binding protein): acts upstream of or within, IGI with CGD:CAL0000178266 PMID:14617167; IPI with CGD:CAL0000178292 PMID:19943905; IMP PMID:19943905
